Organism: Mus musculus
Source: miEAA, miRWalk GO mature

microRNAs (3):
- mmu-miR-149-5p
- mmu-miR-223-3p
- mmu-miR-30e-5p

microRNA set: GO0047429 nucleoside triphosphate diphosphatase activity
